Organism: Homo sapiens
Source: miEAA, miRBase Seed family mature

microRNAs (1):
- hsa-miR-3162-5p

microRNA set: UAGGGAG
